Set: condensed chromosome
Species: Homo sapiens
Database: Harmonizome dataset GO Cellular Component Annotations 2025
Description: A highly compacted molecule of DNA and associated proteins resulting in a cytologically distinct structure. (Gene Ontology, GO_0000793)
Link: http://amigo.geneontology.org/amigo/term/GO:0000793
Set type: cellular component
Association: gene-cellular component associations from curated gene annotations
Measurement: association by literature curation

Genes (63):
BRD4 RAD50 SYCP2 HMGB1 NCAPH CBX3 XRCC4 HMGB2 BANF2 IHO1 NCAPG2 HID1 NCAPD2 ESRRB LIG4 SUV39H1 TUBG1 NIFK CENPC LRPPRC SMC5 SLF1 LRIF1 SMC6 CHAMP1
NCAPH2 NSMCE2 NOL6 EID3 SGO1 SHOC1 NSMCE1 NSMCE3 KIFAP3 MEIKIN L3MBTL1 SLF2 NCAPG CTCF RRS1 CENPA AURKB CENPE TTR CHMP1A SMC1A SMARCA5 NSMCE4A SETMAR RCC1
AURKC SMC4 FANCD2 RGS12 CHEK1 P3H4 RAD51 PSMC3IP BANF1 MKI67 RAB33B SYCP2L NCAPD3
